M2 macrophage, Pituitary gland, Pituitary adenoma
Homo sapiens, CellMarker 2.0

Cell Ontology: CL:0000890
Papers: Lactate-induced M2 polarization of tumor-associated macrophages promotes the invasion of pituitary adenoma by secreting CCL17. Theranostics 2021 (PMID 33664865)
Tissue: Pituitary gland
Condition: Pituitary adenoma

Marker genes (3):
- ARG1 (arginase 1): experiment (PMID 33664865)
- CD68 (CD68 molecule): experiment (PMID 33664865)
- CLEC10A (C-type lectin domain containing 10A): reported as CD301; experiment (PMID 33664865)
